Organism: Homo sapiens
Source: TransmiR v3, ChIP-seq

Level 1: binding at a predicted promoter (349):
hsa-mir-10396b hsa-mir-3919 hsa-mir-1205 hsa-mir-378i hsa-mir-4728 hsa-mir-197 hsa-mir-6753 hsa-mir-12136 hsa-mir-12135 hsa-mir-4521 hsa-mir-6081 hsa-mir-4304 hsa-mir-6757 hsa-mir-10400 hsa-mir-422a hsa-mir-6756 hsa-mir-6090 hsa-mir-6770-2 hsa-mir-4734 hsa-mir-5571 hsa-mir-4530 hsa-mir-23a hsa-mir-1179 hsa-mir-4477b hsa-mir-7151
hsa-mir-4767 hsa-mir-429 hsa-mir-5681a hsa-mir-296 hsa-mir-4640 hsa-mir-101-1 hsa-mir-4537 hsa-mir-3913-1 hsa-mir-200a hsa-mir-5693 hsa-mir-10393 hsa-mir-4746 hsa-mir-3665 hsa-mir-4660 hsa-mir-4539 hsa-mir-7-3 hsa-mir-563 hsa-mir-10525 hsa-mir-6529 hsa-mir-4439 hsa-mir-181c hsa-mir-421 hsa-mir-330 hsa-mir-6782 hsa-mir-4278
hsa-mir-10394 hsa-mir-298 hsa-mir-1260a hsa-mir-5186 hsa-mir-4697 hsa-mir-1910 hsa-mir-642b hsa-mir-12128 hsa-mir-6089-1 hsa-mir-3714 hsa-mir-5696 hsa-mir-4271 hsa-mir-128-2 hsa-mir-190a hsa-mir-4538 hsa-mir-3159 hsa-mir-3927 hsa-mir-4493 hsa-mir-545 hsa-mir-5680 hsa-mir-4471 hsa-mir-12133 hsa-mir-4540 hsa-mir-320c-1 hsa-mir-548h-2
hsa-mir-1302-8 hsa-mir-8057 hsa-mir-9902-1 hsa-mir-132 hsa-mir-4672 hsa-mir-1302-5 hsa-mir-3934 hsa-mir-4322 hsa-mir-5087 hsa-mir-3913-2 hsa-mir-10398 hsa-mir-4254 hsa-mir-374b hsa-mir-3675 hsa-mir-9-2 hsa-mir-8074 hsa-mir-200b hsa-mir-548d-2 hsa-mir-4638 hsa-mir-129-2 hsa-mir-6077 hsa-mir-3155b hsa-mir-6071 hsa-mir-3150b hsa-mir-596
hsa-mir-11401 hsa-mir-7850 hsa-mir-10396a hsa-mir-1302-10 hsa-mir-7162 hsa-mir-5190 hsa-mir-4678 hsa-mir-1252 hsa-mir-6131 hsa-mir-1972-1 hsa-mir-7848 hsa-mir-12132 hsa-mir-4757 hsa-mir-10522 hsa-mir-6724-4 hsa-mir-124-3 hsa-mir-6724-3 hsa-mir-3124 hsa-mir-4794 hsa-mir-5093 hsa-mir-212 hsa-mir-10395 hsa-mir-483 hsa-mir-7112 hsa-mir-1207
hsa-mir-190b hsa-mir-578 hsa-mir-4265 hsa-mir-6716 hsa-mir-221 hsa-mir-378a hsa-mir-6073 hsa-mir-1206 hsa-mir-5703 hsa-mir-4712 hsa-mir-711 hsa-mir-6883 hsa-mir-3686 hsa-mir-7-2 hsa-mir-1843 hsa-mir-4674 hsa-mir-718 hsa-mir-4464 hsa-mir-6724-1 hsa-mir-181d hsa-mir-124-1 hsa-mir-4665 hsa-mir-10401 hsa-mir-5692c-2 hsa-mir-4520-2
hsa-mir-1234 hsa-mir-4716 hsa-mir-1228 hsa-mir-7844 hsa-mir-3681 hsa-mir-3143 hsa-mir-4486 hsa-mir-34c hsa-mir-9898 hsa-mir-3174 hsa-mir-9-3 hsa-mir-6815 hsa-mir-6746 hsa-mir-181b-2 hsa-mir-3202-2 hsa-mir-10523 hsa-mir-1184-1 hsa-mir-3925 hsa-mir-9900 hsa-mir-6074 hsa-mir-6083 hsa-mir-4508 hsa-mir-3200 hsa-mir-16-1 hsa-mir-10399
hsa-mir-6129 hsa-mir-10397 hsa-mir-5698 hsa-mir-5092 hsa-mir-12124 hsa-mir-4520-1 hsa-mir-3661 hsa-mir-24-1 hsa-mir-4276 hsa-mir-449a hsa-mir-3180-2 hsa-mir-1301 hsa-mir-1538 hsa-mir-12126 hsa-mir-9-1 hsa-mir-8076 hsa-mir-497 hsa-mir-4513 hsa-mir-6724-2 hsa-mir-3180-4 hsa-mir-1470 hsa-mir-219a-1 hsa-mir-26a-1 hsa-mir-4686 hsa-mir-4476
hsa-mir-4478 hsa-mir-4487 hsa-mir-4316 hsa-mir-1285-2 hsa-mir-548t hsa-mir-548o hsa-mir-4290 hsa-mir-4514 hsa-mir-15a hsa-mir-152 hsa-mir-4803 hsa-mir-4433a hsa-mir-4425 hsa-mir-670 hsa-mir-4270 hsa-mir-7159 hsa-mir-6842 hsa-mir-12129 hsa-mir-34b hsa-mir-3648-2 hsa-mir-1302-3 hsa-mir-4754 hsa-mir-3190 hsa-mir-151a hsa-mir-5002
hsa-mir-320b-1 hsa-mir-6510 hsa-mir-2115 hsa-mir-5787 hsa-mir-4726 hsa-mir-6511a-2 hsa-mir-6080 hsa-mir-3613 hsa-mir-4768 hsa-mir-1915 hsa-mir-4692 hsa-mir-4516 hsa-mir-10527 hsa-mir-1258 hsa-mir-12127 hsa-mir-5004 hsa-mir-24-2 hsa-mir-3180-5 hsa-mir-4776-2 hsa-mir-3975 hsa-mir-4772 hsa-mir-6769b hsa-mir-12121 hsa-mir-606 hsa-mir-27a
hsa-mir-603 hsa-mir-27b hsa-mir-12119 hsa-mir-1302-2 hsa-mir-378h hsa-mir-9902-2 hsa-mir-222 hsa-mir-6134 hsa-mir-3926-1 hsa-mir-6722 hsa-mir-3184 hsa-mir-7155 hsa-mir-1972-2 hsa-mir-4442 hsa-mir-192 hsa-mir-4733 hsa-mir-1199 hsa-mir-194-2 hsa-mir-3945 hsa-mir-6872 hsa-mir-3180-1 hsa-mir-1225 hsa-mir-4758 hsa-mir-5691 hsa-mir-5197
hsa-mir-7152 hsa-mir-4505 hsa-mir-874 hsa-mir-4713 hsa-mir-4488 hsa-mir-4710 hsa-mir-3194 hsa-mir-12114 hsa-mir-195 hsa-mir-4664 hsa-mir-3188 hsa-mir-1244-3 hsa-mir-4645 hsa-mir-1279 hsa-mir-570 hsa-mir-3145 hsa-mir-181a-2 hsa-mir-3928 hsa-mir-4310 hsa-mir-4522 hsa-mir-651 hsa-mir-23b hsa-mir-6863 hsa-mir-3199-1 hsa-mir-4802
hsa-mir-4507 hsa-mir-3649 hsa-mir-7846 hsa-mir-3678 hsa-mir-5684 hsa-mir-4437 hsa-mir-5689 hsa-mir-12130 hsa-mir-4260 hsa-mir-139 hsa-mir-4666b hsa-mir-4736 hsa-mir-8079 hsa-mir-6796 hsa-mir-8067 hsa-mir-615 hsa-mir-10a hsa-mir-6830 hsa-mir-4496 hsa-mir-3648-1 hsa-mir-639 hsa-mir-6773 hsa-mir-449c hsa-mir-3180-3 hsa-mir-6880
hsa-mir-548ak hsa-mir-7845 hsa-mir-4737 hsa-mir-3646 hsa-mir-4429 hsa-mir-4526 hsa-mir-3908 hsa-mir-650 hsa-mir-4477a hsa-mir-6859-2 hsa-mir-551a hsa-mir-3670-1 hsa-mir-5188 hsa-mir-449b hsa-mir-12122 hsa-mir-4708 hsa-mir-3671 hsa-mir-3186 hsa-mir-374a hsa-mir-568 hsa-mir-3166 hsa-mir-10392 hsa-mir-1271 hsa-mir-5683

Level 2: binding at a promoter supported by high-throughput data (755):
hsa-let-7a-1 hsa-let-7d hsa-let-7f-1 hsa-let-7f-2 hsa-let-7g hsa-let-7i hsa-mir-101-2 hsa-mir-103a-1 hsa-mir-103a-2 hsa-mir-106b hsa-mir-107 hsa-mir-1178 hsa-mir-1180 hsa-mir-1181 hsa-mir-1183 hsa-mir-1200 hsa-mir-1203 hsa-mir-1204 hsa-mir-1224 hsa-mir-1226 hsa-mir-1227 hsa-mir-1229 hsa-mir-1233-1 hsa-mir-1233-2 hsa-mir-1236
hsa-mir-1237 hsa-mir-1238 hsa-mir-1243 hsa-mir-1244-1 hsa-mir-1248 hsa-mir-1249 hsa-mir-1254-1 hsa-mir-1255a hsa-mir-1255b-2 hsa-mir-1256 hsa-mir-1268b hsa-mir-1273c hsa-mir-1273d hsa-mir-1273h hsa-mir-1276 hsa-mir-1277 hsa-mir-1278 hsa-mir-128-1 hsa-mir-1281 hsa-mir-1284 hsa-mir-1285-1 hsa-mir-1288 hsa-mir-1289-1 hsa-mir-1290 hsa-mir-1291
hsa-mir-1292 hsa-mir-1293 hsa-mir-1294 hsa-mir-1296 hsa-mir-1302-11 hsa-mir-1302-4 hsa-mir-1303 hsa-mir-1304 hsa-mir-1305 hsa-mir-1306 hsa-mir-1307 hsa-mir-130b hsa-mir-1322 hsa-mir-1343 hsa-mir-140 hsa-mir-141 hsa-mir-142 hsa-mir-146a hsa-mir-146b hsa-mir-147b hsa-mir-148a hsa-mir-148b hsa-mir-149 hsa-mir-150 hsa-mir-1537
hsa-mir-1539 hsa-mir-155 hsa-mir-15b hsa-mir-16-2 hsa-mir-17 hsa-mir-181a-1 hsa-mir-181b-1 hsa-mir-182 hsa-mir-1825 hsa-mir-183 hsa-mir-185 hsa-mir-186 hsa-mir-188 hsa-mir-18a hsa-mir-1908 hsa-mir-1909 hsa-mir-191 hsa-mir-1913 hsa-mir-1914 hsa-mir-193a hsa-mir-193b hsa-mir-1976 hsa-mir-199b hsa-mir-19a hsa-mir-19b-1
hsa-mir-200c hsa-mir-20a hsa-mir-21 hsa-mir-210 hsa-mir-2110 hsa-mir-2116 hsa-mir-2117 hsa-mir-218-1 hsa-mir-22 hsa-mir-223 hsa-mir-2276 hsa-mir-2277 hsa-mir-2278 hsa-mir-2355 hsa-mir-2467 hsa-mir-25 hsa-mir-26a-2 hsa-mir-26b hsa-mir-28 hsa-mir-2861 hsa-mir-2909 hsa-mir-29a hsa-mir-29b-1 hsa-mir-29b-2 hsa-mir-29c
hsa-mir-301a hsa-mir-301b hsa-mir-3064 hsa-mir-30b hsa-mir-30c-1 hsa-mir-30d hsa-mir-30e hsa-mir-3115 hsa-mir-3116-1 hsa-mir-3120 hsa-mir-3121 hsa-mir-3122 hsa-mir-3125 hsa-mir-3127 hsa-mir-3128 hsa-mir-3130-2 hsa-mir-3132 hsa-mir-3133 hsa-mir-3134 hsa-mir-3135a hsa-mir-3136 hsa-mir-3137 hsa-mir-3138 hsa-mir-3139 hsa-mir-3140
hsa-mir-3142 hsa-mir-3146 hsa-mir-3150a hsa-mir-3153 hsa-mir-3154 hsa-mir-3155a hsa-mir-3157 hsa-mir-3158-1 hsa-mir-3160-1 hsa-mir-3161 hsa-mir-3162 hsa-mir-3163 hsa-mir-3164 hsa-mir-3165 hsa-mir-3173 hsa-mir-3175 hsa-mir-3176 hsa-mir-3177 hsa-mir-3178 hsa-mir-3179-1 hsa-mir-3179-4 hsa-mir-3181 hsa-mir-3183 hsa-mir-3191 hsa-mir-3192
hsa-mir-3193 hsa-mir-3198-1 hsa-mir-3198-2 hsa-mir-3199-2 hsa-mir-32 hsa-mir-3202-1 hsa-mir-320a hsa-mir-320b-2 hsa-mir-320e hsa-mir-324 hsa-mir-326 hsa-mir-339 hsa-mir-33a hsa-mir-33b hsa-mir-340 hsa-mir-342 hsa-mir-345 hsa-mir-34a hsa-mir-3605 hsa-mir-3607 hsa-mir-3609 hsa-mir-361 hsa-mir-3610 hsa-mir-3611 hsa-mir-3614
hsa-mir-3615 hsa-mir-3618 hsa-mir-362 hsa-mir-3620 hsa-mir-3651 hsa-mir-3652 hsa-mir-3653 hsa-mir-3654 hsa-mir-3655 hsa-mir-3656 hsa-mir-3657 hsa-mir-3658 hsa-mir-3659 hsa-mir-365a hsa-mir-365b hsa-mir-3662 hsa-mir-3667 hsa-mir-3677 hsa-mir-3680-1 hsa-mir-3680-2 hsa-mir-3684 hsa-mir-3688-2 hsa-mir-3691 hsa-mir-3692 hsa-mir-378d-2
hsa-mir-378e hsa-mir-378j hsa-mir-3909 hsa-mir-3910-2 hsa-mir-3912 hsa-mir-3916 hsa-mir-3917 hsa-mir-3922 hsa-mir-3936 hsa-mir-3939 hsa-mir-3940 hsa-mir-3941 hsa-mir-3942 hsa-mir-3944 hsa-mir-3960 hsa-mir-3972 hsa-mir-3978 hsa-mir-423 hsa-mir-424 hsa-mir-425 hsa-mir-4258 hsa-mir-4263 hsa-mir-4285 hsa-mir-4292 hsa-mir-4295
hsa-mir-4296 hsa-mir-4306 hsa-mir-4308 hsa-mir-4315-1 hsa-mir-4315-2 hsa-mir-4317 hsa-mir-4323 hsa-mir-4326 hsa-mir-4420 hsa-mir-4422 hsa-mir-4423 hsa-mir-4424 hsa-mir-4434 hsa-mir-4435-1 hsa-mir-4435-2 hsa-mir-4438 hsa-mir-4440 hsa-mir-4441 hsa-mir-4444-1 hsa-mir-4445 hsa-mir-4446 hsa-mir-4448 hsa-mir-4449 hsa-mir-4452 hsa-mir-4453
hsa-mir-4457 hsa-mir-4458 hsa-mir-4459 hsa-mir-4467 hsa-mir-4469 hsa-mir-4470 hsa-mir-4473 hsa-mir-4474 hsa-mir-4479 hsa-mir-4480 hsa-mir-4482 hsa-mir-4485 hsa-mir-4489 hsa-mir-4498 hsa-mir-4499 hsa-mir-4504 hsa-mir-4506 hsa-mir-450a-1 hsa-mir-450a-2 hsa-mir-450b hsa-mir-4511 hsa-mir-4512 hsa-mir-4515 hsa-mir-4517 hsa-mir-4518
hsa-mir-4519 hsa-mir-4523 hsa-mir-4525 hsa-mir-4534 hsa-mir-454 hsa-mir-4632 hsa-mir-4633 hsa-mir-4637 hsa-mir-4639 hsa-mir-4641 hsa-mir-4642 hsa-mir-4644 hsa-mir-4646 hsa-mir-4647 hsa-mir-4648 hsa-mir-4651 hsa-mir-4653 hsa-mir-4654 hsa-mir-4655 hsa-mir-4657 hsa-mir-4658 hsa-mir-4659a hsa-mir-4663 hsa-mir-4666a hsa-mir-4667
hsa-mir-4668 hsa-mir-4669 hsa-mir-4673 hsa-mir-4676 hsa-mir-4677 hsa-mir-4680 hsa-mir-4681 hsa-mir-4685 hsa-mir-4687 hsa-mir-4688 hsa-mir-4690 hsa-mir-4691 hsa-mir-4695 hsa-mir-4700 hsa-mir-4706 hsa-mir-4707 hsa-mir-4709 hsa-mir-4714 hsa-mir-4720 hsa-mir-4721 hsa-mir-4722 hsa-mir-4723 hsa-mir-4724 hsa-mir-4725 hsa-mir-4727
hsa-mir-4729 hsa-mir-4730 hsa-mir-4738 hsa-mir-4741 hsa-mir-4742 hsa-mir-4743 hsa-mir-4744 hsa-mir-4745 hsa-mir-4747 hsa-mir-4748 hsa-mir-4749 hsa-mir-4750 hsa-mir-4751 hsa-mir-4753 hsa-mir-4755 hsa-mir-4761 hsa-mir-4762 hsa-mir-4765 hsa-mir-4766 hsa-mir-4769 hsa-mir-4771-2 hsa-mir-4774 hsa-mir-4775 hsa-mir-4777 hsa-mir-4779
hsa-mir-4781 hsa-mir-4782 hsa-mir-4784 hsa-mir-4786 hsa-mir-4793 hsa-mir-4795 hsa-mir-4796 hsa-mir-4797 hsa-mir-4799 hsa-mir-4800 hsa-mir-4804 hsa-mir-484 hsa-mir-491 hsa-mir-4999 hsa-mir-499a hsa-mir-5000 hsa-mir-5001 hsa-mir-5003 hsa-mir-5006 hsa-mir-5009 hsa-mir-500a hsa-mir-500b hsa-mir-501 hsa-mir-5010 hsa-mir-502
hsa-mir-503 hsa-mir-5047 hsa-mir-505 hsa-mir-5088 hsa-mir-5089 hsa-mir-5090 hsa-mir-5091 hsa-mir-5094 hsa-mir-5096 hsa-mir-5187 hsa-mir-5189 hsa-mir-5192 hsa-mir-5193 hsa-mir-5194 hsa-mir-532 hsa-mir-542 hsa-mir-544b hsa-mir-548a-3 hsa-mir-548aa-2 hsa-mir-548ac hsa-mir-548al hsa-mir-548an hsa-mir-548ar hsa-mir-548as hsa-mir-548at
hsa-mir-548aw hsa-mir-548b hsa-mir-548bb hsa-mir-548c hsa-mir-548d-1 hsa-mir-548e hsa-mir-548f-3 hsa-mir-548j hsa-mir-548k hsa-mir-548l hsa-mir-548n hsa-mir-548o-2 hsa-mir-548p hsa-mir-548s hsa-mir-548u hsa-mir-548v hsa-mir-548y hsa-mir-550a-1 hsa-mir-550a-2 hsa-mir-551b hsa-mir-553 hsa-mir-554 hsa-mir-555 hsa-mir-556 hsa-mir-5579
hsa-mir-558 hsa-mir-5581 hsa-mir-5582 hsa-mir-5584 hsa-mir-5585 hsa-mir-5587 hsa-mir-562 hsa-mir-564 hsa-mir-566 hsa-mir-567 hsa-mir-5687 hsa-mir-569 hsa-mir-5690 hsa-mir-5692b hsa-mir-5695 hsa-mir-5697 hsa-mir-5702 hsa-mir-5706 hsa-mir-571 hsa-mir-576 hsa-mir-579 hsa-mir-580 hsa-mir-581 hsa-mir-582 hsa-mir-583
hsa-mir-586 hsa-mir-588 hsa-mir-589 hsa-mir-590 hsa-mir-591 hsa-mir-593 hsa-mir-597 hsa-mir-598 hsa-mir-600 hsa-mir-601 hsa-mir-604 hsa-mir-607 hsa-mir-6070 hsa-mir-6075 hsa-mir-6079 hsa-mir-6084 hsa-mir-609 hsa-mir-611 hsa-mir-612 hsa-mir-6124 hsa-mir-6125 hsa-mir-613 hsa-mir-6132 hsa-mir-6133 hsa-mir-614
hsa-mir-616 hsa-mir-6165 hsa-mir-619 hsa-mir-620 hsa-mir-621 hsa-mir-623 hsa-mir-624 hsa-mir-625 hsa-mir-626 hsa-mir-627 hsa-mir-628 hsa-mir-629 hsa-mir-630 hsa-mir-632 hsa-mir-635 hsa-mir-636 hsa-mir-637 hsa-mir-638 hsa-mir-640 hsa-mir-641 hsa-mir-642a hsa-mir-643 hsa-mir-644a hsa-mir-647 hsa-mir-648
hsa-mir-6501 hsa-mir-6502 hsa-mir-6504 hsa-mir-6505 hsa-mir-6506 hsa-mir-6508 hsa-mir-6509 hsa-mir-6511a-1 hsa-mir-6511b-1 hsa-mir-6511b-2 hsa-mir-6512 hsa-mir-6513 hsa-mir-6514 hsa-mir-6515 hsa-mir-6516 hsa-mir-652 hsa-mir-658 hsa-mir-659 hsa-mir-660 hsa-mir-661 hsa-mir-664a hsa-mir-664b hsa-mir-671 hsa-mir-6717 hsa-mir-6719
hsa-mir-6721 hsa-mir-6726 hsa-mir-6727 hsa-mir-6728 hsa-mir-6729 hsa-mir-6730 hsa-mir-6731 hsa-mir-6732 hsa-mir-6733 hsa-mir-6734 hsa-mir-6735 hsa-mir-6736 hsa-mir-6737 hsa-mir-6738 hsa-mir-6739 hsa-mir-6740 hsa-mir-6741 hsa-mir-6742 hsa-mir-6743 hsa-mir-6745 hsa-mir-6747 hsa-mir-6748 hsa-mir-6749 hsa-mir-6750 hsa-mir-6751
hsa-mir-6752 hsa-mir-6754 hsa-mir-6755 hsa-mir-6758 hsa-mir-6759 hsa-mir-6762 hsa-mir-6763 hsa-mir-6764 hsa-mir-6766 hsa-mir-6767 hsa-mir-6768 hsa-mir-6769a hsa-mir-6770-1 hsa-mir-6770-3 hsa-mir-6771 hsa-mir-6772 hsa-mir-6774 hsa-mir-6775 hsa-mir-6776 hsa-mir-6777 hsa-mir-6778 hsa-mir-6779 hsa-mir-6780a hsa-mir-6780b hsa-mir-6781
hsa-mir-6783 hsa-mir-6784 hsa-mir-6785 hsa-mir-6786 hsa-mir-6787 hsa-mir-6789 hsa-mir-6790 hsa-mir-6791 hsa-mir-6793 hsa-mir-6797 hsa-mir-6798 hsa-mir-6799 hsa-mir-6800 hsa-mir-6801 hsa-mir-6802 hsa-mir-6803 hsa-mir-6804 hsa-mir-6805 hsa-mir-6806 hsa-mir-6807 hsa-mir-6808 hsa-mir-6810 hsa-mir-6812 hsa-mir-6813 hsa-mir-6816
hsa-mir-6817 hsa-mir-6818 hsa-mir-6819 hsa-mir-6820 hsa-mir-6821 hsa-mir-6822 hsa-mir-6823 hsa-mir-6824 hsa-mir-6825 hsa-mir-6826 hsa-mir-6829 hsa-mir-6831 hsa-mir-6832 hsa-mir-6833 hsa-mir-6834 hsa-mir-6835 hsa-mir-6836 hsa-mir-6837 hsa-mir-6838 hsa-mir-6839 hsa-mir-6840 hsa-mir-6843 hsa-mir-6844 hsa-mir-6845 hsa-mir-6846
hsa-mir-6847 hsa-mir-6848 hsa-mir-6849 hsa-mir-6850 hsa-mir-6851 hsa-mir-6852 hsa-mir-6853 hsa-mir-6854 hsa-mir-6855 hsa-mir-6856 hsa-mir-6857 hsa-mir-6858 hsa-mir-6859-1 hsa-mir-6859-3 hsa-mir-6861 hsa-mir-6862-1 hsa-mir-6862-2 hsa-mir-6864 hsa-mir-6865 hsa-mir-6866 hsa-mir-6867 hsa-mir-6868 hsa-mir-6869 hsa-mir-6870 hsa-mir-6871
hsa-mir-6873 hsa-mir-6874 hsa-mir-6875 hsa-mir-6877 hsa-mir-6878 hsa-mir-6879 hsa-mir-6881 hsa-mir-6882 hsa-mir-6884 hsa-mir-6885 hsa-mir-6886 hsa-mir-6888 hsa-mir-6889 hsa-mir-6890 hsa-mir-6891 hsa-mir-6892 hsa-mir-6893 hsa-mir-6894 hsa-mir-6895 hsa-mir-7-1 hsa-mir-708 hsa-mir-7106 hsa-mir-7107 hsa-mir-7108 hsa-mir-7109
hsa-mir-7110 hsa-mir-7111 hsa-mir-7113 hsa-mir-7114 hsa-mir-7150 hsa-mir-7160 hsa-mir-7161 hsa-mir-744 hsa-mir-760 hsa-mir-761 hsa-mir-762 hsa-mir-765 hsa-mir-766 hsa-mir-769 hsa-mir-7703 hsa-mir-7705 hsa-mir-7706 hsa-mir-7847 hsa-mir-7851 hsa-mir-7854 hsa-mir-7855 hsa-mir-7856 hsa-mir-7974 hsa-mir-7976 hsa-mir-8055
hsa-mir-8064 hsa-mir-8066 hsa-mir-8072 hsa-mir-8075 hsa-mir-8077 hsa-mir-8082 hsa-mir-8085 hsa-mir-8086 hsa-mir-877 hsa-mir-921 hsa-mir-922 hsa-mir-92a-1 hsa-mir-92b hsa-mir-93 hsa-mir-933 hsa-mir-936 hsa-mir-937 hsa-mir-938 hsa-mir-939 hsa-mir-940 hsa-mir-941-1 hsa-mir-941-2 hsa-mir-941-3 hsa-mir-941-4 hsa-mir-941-5
hsa-mir-942 hsa-mir-943 hsa-mir-95 hsa-mir-96 hsa-mir-98

Transcription factor: MED12 (mediator complex subunit 12)
